Organism: Rattus norvegicus
Source: miEAA, GO Annotations indirect mature

microRNAs (6):
rno-miR-124-3p rno-miR-190a-5p rno-miR-338-3p rno-miR-30a-5p rno-miR-383-5p rno-miR-30c-5p

microRNA set: enteroendocrine cell differentiation (GO:0035883)
